# actin cap

Organism: Homo sapiens
Source: miEAA, miRPathDB GO Cellular component mature

microRNAs (3):
hsa-miR-3126-5p, hsa-miR-6834-5p, hsa-miR-6875-5p
